Organism: Dictyostelium discoideum
Source: Gene Ontology annotations
Aspect: molecular function
Evidence codes: IBA biological aspect of ancestor; IEA electronic annotation; ISS sequence or structural similarity

Genes annotated directly (1):
- gloA (glyoxylase I): enables, IEA; ISS; IBA

GO term: lactoylglutathione lyase activity
Catalysis of the reaction: (R)-S-lactoylglutathione = glutathione + methylglyoxal.
Identifier: GO:0004462
Parent terms: is a carbon-sulfur lyase activity
